# positive regulation of ribosome biogenesis

Organism: Drosophila melanogaster
Source: Gene Ontology annotations
Aspect: biological process
Evidence codes: IDA direct assay; IMP mutant phenotype

Any process that increases the rate, frequency or extent of ribosome biogenesis. Ribosome biogenesis is the cellular process that results in the biosynthesis of constituent macromolecules, assembly, and arrangement of constituent parts of ribosome subunits.

Genes annotated directly (5):
- mTor (mechanistic Target of rapamycin): involved in, IMP PMID:17371599
- Mybbp1A (MYB binding protein 1a): involved in, IDA PMID:29065309
- nclb (no child left behind): involved in, IDA PMID:29065309
- pths (porthos): involved in, IMP PMID:35319107
- Rheb (Ras homolog enriched in brain): involved in, IMP PMID:17371599

Identifier: GO:0090070
Parent terms: is a positive regulation of cellular component biogenesis; is a regulation of ribosome biogenesis
Regulates: positively regulates ribosome biogenesis
